# estrogen catabolic process

Organism: Homo sapiens
Source: Gene Ontology annotations
Aspect: biological process
Evidence codes: IDA direct assay

The chemical reactions and pathways resulting in the breakdown of estrogens, C18 steroid hormones that can stimulate the development of female sexual characteristics. Also found in plants.

Genes annotated directly (1):
- SULT1E1 (sulfotransferase family 1E member 1): involved in, IDA PMID:23207770

Identifier: GO:0006711
Synonyms: estrogen breakdown; estrogen catabolism; estrogen degradation; oestrogen catabolic process; oestrogen catabolism
Parent terms: is a steroid catabolic process; is a estrogen metabolic process; is a hormone catabolic process
